Phenotype: diffuse Z line
Species: Mus musculus
Database: Mouse Genome Informatics, Mammalian Phenotype annotations of single-gene genotypes
Description: widely spread cross-striation bisecting the I band of striated muscle myofibrils and serving as the anchoring point of actin filaments at either end of the sarcomere
Identifier: MP:0004093
Synonyms: diffuse Z band; diffuse Z disc; diffuse Z disk; diffuse Z lines; diffuse Z-line
Parent terms: is a abnormal Z line morphology

Genes whose perturbation gives this phenotype (4):
- R3hdml (R3H domain containing-like): R3hdml<tm1Mita>/R3hdml<tm1Mita> PMID:31524320
- Bin1 (bridging integrator 1): Bin1<tm1Gcp>/Bin1<tm1Gcp> PMID:12773571
- Xirp1 (xin actin-binding repeat containing 1): Xirp1<tm1Jl>/Xirp1<tm1Jl> PMID:17766470
- Hdac2 (histone deacetylase 2): Hdac2<Gt(W035F03)Joe>/Hdac2<Gt(W035F03)Joe> PMID:17322895
